purine-containing compound biosynthetic process
Drosophila melanogaster, Gene Ontology annotations

The chemical reactions and pathways resulting in the formation of a purine-containing compound, i.e. any compound that contains purine or a formal derivative thereof.

Identifier: GO:0072522
Synonyms: purine and derivative biosynthetic process; purine-containing compound anabolism; purine-containing compound biosynthesis; purine-containing compound formation; purine-containing compound synthesis
Parent terms: is a biosynthetic process; is a purine-containing compound metabolic process
Child terms with annotated genes: purine nucleotide biosynthetic process (92); purine nucleobase biosynthetic process (5); coenzyme A biosynthetic process (6); purine nucleoside bisphosphate biosynthetic process (1); purine nucleoside biosynthetic process (14); purine-containing compound salvage (16); acyl-CoA biosynthetic process (33)
Aspect: biological process
Evidence codes: IEA electronic annotation

Genes annotated directly: involved in, IEA (4):
Adk3, Pfas, Adk2, Gart

Further genes annotated to more specific terms (137):
- Ac78C (Adenylyl cyclase 78C)
- Acat1 (Acetyl-CoA acetyltransferase 1)
- Prat (Phosphoribosylamidotransferase)
- ATPsynG (ATP synthase, subunit G)
- Datp (Diadenosine tetraphosphatase)
- Ac3 (Adenylate cyclase 3)
- Neb-cGP (Neb-cGP)
- Nadk2 (NAD kinase 2, mitochondrial)
- Gyc89Db (Guanylyl cyclase at 89Db)
- Ppcs (Phosphopantothenoylcysteine synthetase)
- ATPsynCF6L (ATP synthase, coupling factor 6-like)
- ATPsynbetaL (ATP synthase, beta subunit-like)
- CG32305 (uncharacterized protein)
- Prps (Phosphoribosyl pyrophosphate synthetase)
- Adgf-A2 (Adenosine deaminase-related growth factor A2)
- ACXD (Adenylyl cyclase X D)
- bur (burgundy)
- SdhD (Succinate dehydrogenase, subunit D)
- ATPsyngamma (ATP synthase, gamma subunit)
- Ak3 (Adenylate kinase 3)
- ATPsynO (ATP synthase, oligomycin sensitivity conferring protein)
- Gycbeta100B (Guanylyl cyclase beta-subunit at 100B)
- AcCoAS (Acetyl Coenzyme A synthase)
- CG42637 (uncharacterized protein)
- nmdyn-D6 (nmdyn-D6)
- CG18586 (uncharacterized protein)
- CG3216 (uncharacterized protein)
- Gycalpha99B (Guanylyl cyclase alpha-subunit at 99B)
- Nadk1a (NAD kinase 1a)
- ras (raspberry)
- CG9547 (uncharacterized protein)
- Ak2 (Adenylate kinase 2)
- Pgm2b (Phosphoglucomutase 2b)
- ATPsynbeta (ATP synthase, beta subunit)
- CG33958 (uncharacterized protein)
- ATPsyndelta (ATP synthase, delta subunit)
- SdhAL (Succinate dehydrogenase, subunit A (flavoprotein)-like)
- Papss (PAPS synthetase)
- Adgf-D (Adenosine deaminase-related growth factor D)
- ATPsynCF6 (ATP synthase, coupling factor 6)
- Adss (Adenylosuccinate synthetase)
- Prat2 (Phosphoribosylamidotransferase 2)
- Dld
- ATPsynF (ATP synthase, subunit F)
- Nadsyn (NAD synthetase)
- fbl (fumble)
- Gyc76C (Guanylyl cyclase at 76C)
- CG15458 (uncharacterized protein)
- CG31183 (uncharacterized protein)
- Acsx1L (Acyl-CoA synthetase X1 L)
- sun (stunted)
- Pgm2a (Phosphoglucomutase 2a)
- CG11811 (uncharacterized protein)
- CG43373 (uncharacterized protein)
- mt:ATPase8 (mitochondrial ATPase subunit 8)
- Naam (Nicotinamide amidase)
- CG18128 (uncharacterized protein)
- Acsx2 (Acyl-CoA synthetase X2)
- rut (rutabaga)
- blw (bellwether)
- Nadk1b (NAD kinase 1b)
- CG9993 (uncharacterized protein)
- cn (cinnabar)
- Acsx3 (Acyl-CoA synthetase X3)
- Targ (Tarag)
- Ppcdc (Phosphopantothenoylcysteine decarboxylase)
- CG33791 (uncharacterized protein)
- mt:ATPase6 (mitochondrial ATPase subunit 6)
- SdhCL (Succinate dehydrogenase, subunit C-like)
- ACC (Acetyl-CoA carboxylase)
- Ogdh (Oxoglutarate dehydrogenase)
- CG5214 (uncharacterized protein)
- Adgf-E (Adenosine deaminase-related growth factor E)
- Gyc32E (Guanylyl cyclase at 32E)
- CG10738 (uncharacterized protein)
- ACXE (Adenylyl cyclase X E)
- CG12016 (uncharacterized protein)
- CG34357 (uncharacterized protein)
- Acsx1R (Acyl-CoA synthetase X1 R)
- CG4563 (uncharacterized protein)
- CG16758 (uncharacterized protein)
- Adgf-B (Adenosine deaminase-related growth factor B)
- ACXC (Adenylyl cyclase X C)
- pdgy (pudgy)
- muc (midline uncoordinated)
- Pdhb (Pyruvate dehydrogenase E1 beta subunit)
- nmdyn-D7 (nmdyn-D7)
- dnk (deoxyribonucleoside kinase)
- Paics (PAICS bifunctional enzyme)
- CG3626 (uncharacterized protein)
- ATPsynD (ATP synthase, subunit D)
- awd (abnormal wing discs)
- CG13474 (uncharacterized protein)
- CG5828 (uncharacterized protein)
- ATPCL (ATP citrate lyase)
- Ada (Adenosine deaminase)
- ACXB (Adenylyl cyclase X B)
- CG4830 (uncharacterized protein)
- ATPsynE (ATP synthase, subunit E)
- CG32301 (uncharacterized protein)
- DIP2 (DISCO Interacting Protein 2)
- CG15459 (uncharacterized protein)
- Pdp (Pyruvate dehydrogenase phosphatase)
- Aprt (Adenine phosphoribosyltransferase)
- ATPsynepsilonL (ATP synthase, epsilon subunit-like)
- CG11089 (uncharacterized protein)
- Ac76E (Adenylyl cyclase 76E)
- ATPsynB (ATP synthase, subunit B)
- Ac13E (Adenylyl cyclase 13E)
- Dpck (Dephospho-CoA kinase)
- Adsl (Adenylosuccinate lyase)
- CG5568 (uncharacterized protein)
- knon (knotted onions)
- Ppat-Dpck (Bifunctional Phosphopantetheine adenylyltransferase - Dephospho-CoA kinase)
- ACXA (Adenylyl cyclase X A)
- ATPsynC (ATP synthase, subunit C)
- Gyc88E (Guanylyl cyclase at 88E)
- CG8834 (uncharacterized protein)
- AMPdeam (AMP deaminase)
- Pdk (Pyruvate dehydrogenase kinase)
- Acsl (Acyl-CoA synthetase long-chain)
- CG17999 (uncharacterized protein)
- Naprt (Nicotinate phosphoribosyltransferase)
- Acsx4 (Acyl-CoA synthetase X4)
- Nmnat (Nicotinamide mononucleotide adenylyltransferase)
- Adgf-A (Adenosine deaminase-related growth factor A)
- CG31115 (uncharacterized protein)
- SdhBL (Succinate dehydrogenase, subunit B (iron-sulfur)-like)
- Gyc89Da (Guanylyl cyclase at 89Da)
- Pdha (Pyruvate dehydrogenase E1 alpha subunit)
- Adgf-C (Adenosine deaminase-related growth factor C)
- CG2246 (uncharacterized protein)
- Adk1 (Adenosine kinase 1)
- CG7024 (uncharacterized protein)
- ATPsynGL (ATP synthase, subunit G-like)
- CG17300 (uncharacterized protein)
- CG6178 (uncharacterized protein)
